Egr1 (early growth response 1)
Rattus norvegicus, ChIP-Atlas target genes

Method: ChIP-seq peaks within 1 kb of the transcription start site, averaged over public experiments; at most 1,000 genes are listed

Genes ranked by mean peak score (29):
Vezf1, Prkd2, RT1-CE2, Spetex2e, Spetex2d, Spetex2c, Spetex2a, Eloa2l, Fcgr2a, RT1-CE4, Tlr6, Dmac2, Or2n1e, RT1-CE12, RT1-CE1, Vom2r55, Or5aq7, Or4f60b, Rpl7a, 1700001E04Rikl, Lilrb3l, LOC498592, Spopfm2l1, Nid2-ps16, Si,
Phf11, Smok2a, Or5ae1, Phf11b
